Organism: Schizosaccharomyces pombe
Source: Gene Ontology annotations
Aspect: biological process
Evidence codes: IBA biological aspect of ancestor; IEA electronic annotation

Genes annotated directly (6):
- tim10 (Tim9-Tim10 complex subunit Tim10): involved in, IBA; IEA
- tim54 (TIM22 inner membrane protein import complex subunit Tim54): involved in, IBA
- mgr2 (protein Mgr2): involved in, IBA
- tom70 (TOM complex subunit Tom70): involved in, IBA
- tim13 (TIM22 inner membrane protein import complex subunit Tim13): involved in, IBA; IEA
- tim22 (TIM22 inner membrane protein import complex subunit Tim22): involved in, IEA; IBA

Further genes annotated to more specific terms (13):
tom20, sdh3, tim50, tom6, tim8, tom40, tom22, tim23, tim17, tim21, tom5, tom7, tim9

GO term: protein insertion into mitochondrial inner membrane
The processes mediating the insertion of proteins into the mitochondrial inner membrane. Mitochondrial inner membrane proteins can get inserted from the cytosol, by crossing the outer membrane and being guided by an inner membrane translocase complex into their final destination in the inner membrane. Some proteins present in the intermembrane space can get inserted into the inner mitochondrial membrane. Finally, some proteins are inserted into the inner membrane from the matrix side of the membrane.
Identifier: GO:0045039
Synonyms: mitochondrial inner membrane protein import; protein import into mitochondrial inner membrane; protein transport into mitochondrial inner membrane
Parent terms: is a inner mitochondrial membrane organization; is a mitochondrial protein import pathway
Child terms with annotated genes: TOM-TIM23-SORT-mediated protein insertion into the mitochondrial inner membrane (11); TOM-TIM22-mediated mitochondrial inner membrane protein insertion (13)
